guanidinoacetate methyltransferase deficiency
Homo sapiens, Rat Genome Database disease ontology annotations

A cerebral creatine deficiency syndrome that is characterized by severe intellectual disability, seizures, speech problems and involuntary movements, has material basis in homozygous or compound heterozygous mutation in the GAMT gene on chromosome 19p13.

Identifier: DOID:0050799
Synonyms: CCDS2; cerebral creatine deficiency syndrome 2; creatine deficiency syndrome due to GAMT deficiency; DEFICIENCY OF GUANIDINOACETATE METHYLTRANSFERASE; GAMT deficiency
Parent terms: is a cerebral creatine deficiency syndrome; is a movement disease; is a Language Development Disorders
Evidence codes: EXP inferred from experiment; IAGP association of genotype and phenotype; ISS sequence or structural similarity

Genes annotated directly (1):
- GAMT (guanidinoacetate N-methyltransferase): EXP from CTD PMID:15651030; IAGP from ClinVar; IAGP from OMIM; 17 more
